# cellular response to acetylcholine

Organism: Homo sapiens
Source: miEAA, miRPathDB GO Biological process mature

microRNAs (1):
hsa-miR-138-5p
